# ZNF384 (zinc finger protein 384)

Organism: Homo sapiens
Source: ChEA3 tissue library, innate immunity
Content: genes co-expressed with the factor in samples of this tissue

Co-expressed genes (299):
ATXN2L FBRS MED12 KMT2D CRTC2 QRICH1 BRPF1 RAD23A SRCAP MAP2K7 MT-CO2 MTATP6P1 MBD6 CPSF7 CIC MBD1 SETD1B BAG6 ZBTB7B SYVN1 RP11-274B21.2 GGA3 WBP11 MT-ND1 RAVER1
GSK3A POM121 SF3A1 SETD1A PRR14 PRKCD KMT2B RNF44 CCDC97 E2F4 CCNK ZMIZ2 CAMTA2 ERF HCFC1 UBALD1 ARHGEF1 SF3B4 FOXP4 STAT6 PRRC2A PRR12 MT-CO1 CNOT3 TGFB1
TBC1D10B PHF12 RP11-206L10.2 GMIP MT-ND2 SZRD1 ZBTB7A TMEM214 CLK2 RP11-291L22.9 FBXO46 LRCH4 ANKHD1-EIF4EBP3 MT-CO3 KDM5C BRD2 DCAF15 MT-ATP6 SPEN CICP16 UBA1 MGRN1 BICRA MLLT6 MEF2D
NPLOC4 MPZ PHF8 FIZ1 FAM157A ACIN1 FMNL1 DUXAP9 RP11-274B21.4 ACTN4 ATF6B ZYX DAP ATP11A SUPT6H MT-CYB WDTC1 MZF1 DNM2 PPAN-P2RY11 TRIB1 RFX1 AL365181.1 CMTM1 SEC16A
CICP14 ATP2A3 ARHGEF2 HIVEP3 DBF4B MTND2P28 SP2 POLR2J3 RP11-384K6.6 SPDYE16 ZNF142 FBRSL1 PPP6R1 WASF2 PTPN23 CHERP GTF2IP12 SAMD4B ATG2A NBEAL1 ZNF646 NKIRAS2 ISL2 RPL28 SPDYE6
AGAP6 OR7E94P DIAPH1 TRAF7 NACC1 TIRAP MT-ND4 PCNX3 ARAF REXO1 EP300 PCBP1 EVI2B ZXDC NFIC DGKZ TRERF1 ZNF865 DOCK5 CAPN15 AL589743.1 PBX2 SRRM2 SRPRA NDOR1
GBF1 BRD4 INO80B PMS2P3 RAB40C RPS17 ARHGAP17 PDPR SLC9A1 FMNL3 HDAC7 FGFRL1 DAZAP1 TYK2 PRR13 WAS LENG8 PPP1R18 DOK3 BAZ2A LRP5L DAZAP2 PPRC1 TRAPPC10 HNRNPA1P49
SPDYE5 DTX2P1 TFE3 ZDHHC5 KCTD13 GTPBP2 UBAP2L WWP2 CARD8 RAPGEF1 CSNK1G2 AC009065.1 ZNF335 HNRNPA1P68 DDX39B SH3BP1 TSSK4 RUNX1 TMC8 MED15 XRCC3 ARAP3 UBE2I CTD-3214H19.4 SRP72
MTND6P4 ZSWIM8 SAMD10 LOXHD1 DXO PTPN7 SH3BP2 OTUD5 SYMPK PLEKHM1P1 GORASP2 CTB-75G16.1 OLIG2 MBD2 GRK2 SNRPA LY6G5B TAF10 ZNF804A ITPRIP U2AF2 ADGB SIRPA DDA1 SPI1
KDM2A CSNK2B PMS2P10 ASAP1 KCNC3 CS USP36 DHX16 SLC12A6 CREB3L2 PRAM1 DOT1L RPL23A TJAP1 INO80 MAU2 MYPOP PTBP1 MT-ND3 PTPRE TAOK3 MSL3 PPIP5K1 WIZ TRAPPC14
NOP9 FCF1P7 TLN1 CKS1BP3 CEP85 NUP62 RP11-96J15.1 MTRR AC004057.1 GPSM3 BET1L PTK2B ZNF513 KCND1 ZNF746 IGSF10 GRK6 RPL27 DENND4B PSMB2 FAM120A UBE2Q1 PPP1R11 RPL32P3 PITPNM1
PRMT2IP NFATC2IP BAHD1 EP400 CLDN15 RNF4 HMGXB3 SP1 HOXA1 CASS4 PRCC KLF3P1 NECAP1 HSF1 WASH5P CPSF1 AC141586.5 CHTF8 GTF2IP13 CREBBP RTN4RL2 RNF167 NCOR2 ZNF687
